PMC3348545-NIHMS263168-supplement-3.pdf-149-FOXC1 FOXC1
Homo sapiens, Enrichr library Rummagene transcription factors

Study: PMC3348545
Set type: gene sets mined from supplementary tables of open-access papers
Resource: https://rummagene.com/

Genes (47):
BLOC1S5, BMP6, BPHL, CAGE1, CDYL, DSP, ECI2, EEF1E1, ELOVL2, ERVFRD-1, F13A1, FAM217A, FAM50B, FARS2, GCM2, GCNT2, GMDS, LY86, LYRM4, MAK, MYLK4, NQO2, NRN1, PAK1IP1, PRP4K,
PXDC1, RIOK1, RIPK1, RPP40, RREB1, SERPINB1, SERPINB6, SERPINB9, SLC22A23, SLC35B3, SNRNP48, SSR1, SYCP2L, TFAP2A, TMEM14B, TMEM14C, TMEM14DP, TMEM14EP, TUBB2A, TUBB2B, TXNDC5, WRNIP1
